Organism: Homo sapiens
Source: miEAA, miRPathDB Reactome mature

microRNAs (13):
- hsa-miR-130a-3p
- hsa-miR-130b-3p
- hsa-miR-193b-3p
- hsa-miR-301a-3p
- hsa-miR-301b-3p
- hsa-miR-3666
- hsa-miR-4295
- hsa-miR-454-3p
- hsa-miR-455-5p
- hsa-miR-615-3p
- hsa-miR-653-5p
- hsa-miR-6716-5p
- hsa-miR-6730-5p

microRNA set: Termination of translesion DNA synthesis
